Organism: Homo sapiens
Source: Harmonizome dataset GeneRIF Biological Term Annotations
Set type: biological term
Association: gene-biological term associations from literature-supported statements describing functions of genes
Measurement: association by literature curation

Genes (49):
- VDR (vitamin D receptor)
- ADH4 (alcohol dehydrogenase 4 (class II), pi polypeptide)
- AIP (AHR interacting HSP90 co-chaperone)
- CYP2D6 (cytochrome P450 family 2 subfamily D member 6 (gene/pseudogene))
- PPARA (peroxisome proliferator activated receptor alpha)
- ABCC4 (ATP binding cassette subfamily C member 4 (PEL blood group))
- HSD11B1 (hydroxysteroid 11-beta dehydrogenase 1)
- SLC47A1 (solute carrier family 47 member 1)
- SLC22A2 (solute carrier family 22 member 2)
- ABCB1 (ATP binding cassette subfamily B member 1)
- GSTM1 (glutathione S-transferase mu 1)
- NAT2 (N-acetyltransferase 2)
- XRCC1 (X-ray repair cross complementing 1)
- ARNT (aryl hydrocarbon receptor nuclear translocator)
- CYP1A1 (cytochrome P450 family 1 subfamily A member 1)
- DHRS4 (dehydrogenase/reductase 4)
- PGRMC1 (progesterone receptor membrane component 1)
- NFE2L2 (NFE2 like bZIP transcription factor 2)
- RALBP1 (ralA binding protein 1)
- G6PD (glucose-6-phosphate dehydrogenase)
- ABCG2 (ATP binding cassette subfamily G member 2 (JR blood group))
- GSK3B (glycogen synthase kinase 3 beta)
- CYP2E1 (cytochrome P450 family 2 subfamily E member 1)
- SLCO1A2 (solute carrier organic anion transporter family member 1A2)
- NAT1 (N-acetyltransferase 1)
- NR1I3 (nuclear receptor subfamily 1 group I member 3)
- UGT1A1 (UDP glucuronosyltransferase family 1 member A1)
- NQO1 (NAD(P)H quinone dehydrogenase 1)
- CYP3A4 (cytochrome P450 family 3 subfamily A member 4)
- CYP24A1 (cytochrome P450 family 24 subfamily A member 1)
- HNF4A (hepatocyte nuclear factor 4 alpha)
- AHR (aryl hydrocarbon receptor)
- BRCA1 (BRCA1 DNA repair associated)
- NOS2 (nitric oxide synthase 2)
- NCOA6 (nuclear receptor coactivator 6)
- UGT1A3 (UDP glucuronosyltransferase family 1 member A3)
- NR1I2 (nuclear receptor subfamily 1 group I member 2)
- GSTT1 (glutathione S-transferase theta 1)
- BIRC5 (baculoviral IAP repeat containing 5)
- UGT1A4 (UDP glucuronosyltransferase family 1 member A4)
- GSTP1 (glutathione S-transferase pi 1)
- CYP51A1 (cytochrome P450 family 51 subfamily A member 1)
- EPHX1 (epoxide hydrolase 1)
- CYP1A2 (cytochrome P450 family 1 subfamily A member 2)
- CYP3A5 (cytochrome P450 family 3 subfamily A member 5)
- MED25 (mediator complex subunit 25)
- NR1H4 (nuclear receptor subfamily 1 group H member 4)
- FMO3 (flavin containing dimethylaniline monoxygenase 3)
- SULT2A1 (sulfotransferase family 2A member 1)

Set: xenobiotic
